GO term: endoplasmic reticulum membrane organization
Species: Macaca mulatta
Database: Gene Ontology annotations
Description: A process that is carried out at the cellular level which results in the assembly, arrangement of constituent parts, or disassembly of an endoplasmic reticulum membrane.
Identifier: GO:0090158
Synonyms: endoplasmic reticulum membrane organisation
Parent terms: is a membrane organization; part of endoplasmic reticulum organization
Child terms with annotated genes: endoplasmic reticulum membrane fusion (5); endoplasmic reticulum tubular network membrane organization (10)
Aspect: biological process
Evidence codes: IBA biological aspect of ancestor; IEA electronic annotation

Genes annotated directly (2):
- LPCAT3 (lysophosphatidylcholine acyltransferase 3): involved in, IEA
- STX18 (syntaxin 18): involved in, IEA

Genes annotated directly: involved in, IBA (4):
A0A5F7ZWJ1, A0A5F8AG07, STEEP1, VAPB

Further genes annotated to more specific terms (12):
A0A5F8AQM4, ATL1, ATL2, ATL3, BNIP1, LOC713332, RTN1, RTN2, RTN3, RTN4, TMEM33, VCPIP1
